PLSCR5-AS1
Homo sapiens, Enrichr library lncHUB lncRNA Co-Expression

Set type: genes whose expression correlates most with the named gene across public RNA-seq samples
Resource: https://amp.pharm.mssm.edu/lnchub/

Genes (100):
- GLTPD2 (glycolipid transfer protein domain containing 2)
- ASPSCR1 (ASPSCR1 tether for SLC2A4, UBX domain containing)
- KRTAP19-4 (keratin associated protein 19-4)
- SSBP2 (single stranded DNA binding protein 2)
- TACR2 (tachykinin receptor 2)
- GOLIM4 (golgi integral membrane protein 4)
- VWCE (von Willebrand factor C and EGF domains)
- TMEM86B (transmembrane protein 86B)
- XKRX (XK related X-linked)
- NRG1 (neuregulin 1)
- SNORC (secondary ossification center associated regulator of chondrocyte maturation)
- HS3ST3B1 (heparan sulfate-glucosamine 3-sulfotransferase 3B1)
- SOAT2 (sterol O-acyltransferase 2)
- GPC3 (glypican 3)
- KIZ (kizuna centrosomal protein)
- GALK1 (galactokinase 1)
- BCL11A (BCL11 transcription factor A)
- GABRA4 (gamma-aminobutyric acid type A receptor subunit alpha4)
- NPM3 (nucleophosmin/nucleoplasmin 3)
- PROC (protein C, inactivator of coagulation factors Va and VIIIa)
- MSGN1 (mesogenin 1)
- TEX36 (testis expressed 36)
- MTMR10 (myotubularin related protein 10)
- PAGE4 (PAGE family member 4)
- TP53AIP1 (tumor protein p53 regulated apoptosis inducing protein 1)
- SERPINA1 (serpin family A member 1)
- SLC39A5 (solute carrier family 39 member 5)
- FMO2 (flavin containing dimethylaniline monoxygenase 2)
- SAMD13 (sterile alpha motif domain containing 13)
- FKBP1B (FKBP prolyl isomerase 1B)
- DUSP9 (dual specificity phosphatase 9)
- RELN (reelin)
- KRTAP6-3 (keratin associated protein 6-3)
- AGT (angiotensinogen)
- TMEM256 (transmembrane protein 256)
- DKK1 (dickkopf Wnt signaling pathway inhibitor 1)
- PTGES3L (prostaglandin E synthase 3 like)
- CLEC2L (C-type lectin domain family 2 member L)
- EPHA7 (EPH receptor A7)
- ZPLD1 (zona pellucida like domain containing 1)
- APOA1 (apolipoprotein A1)
- FGF8 (fibroblast growth factor 8)
- TP53I3 (tumor protein p53 inducible protein 3)
- CENPV (centromere protein V)
- APOA2 (apolipoprotein A2)
- DYNAP (dynactin associated protein)
- SSC4D (scavenger receptor cysteine rich family member with 4 domains)
- LYG2 (lysozyme g2)
- CDK8 (cyclin dependent kinase 8)
- TLX1 (T cell leukemia homeobox 1)
- RAD51B (RAD51 paralog B)
- SLC35D2 (solute carrier family 35 member D2)
- PRDX6 (peroxiredoxin 6)
- FABP1 (fatty acid binding protein 1)
- ASGR2 (asialoglycoprotein receptor 2)
- DKK2 (dickkopf Wnt signaling pathway inhibitor 2)
- KRTAP20-4 (keratin associated protein 20-4)
- PRDM6 (PR/SET domain 6)
- UNC5D (unc-5 netrin receptor D)
- C20orf204 (chromosome 20 open reading frame 204)
- AHSG (alpha 2-HS glycoprotein)
- NYNRIN (NYN domain and retroviral integrase containing)
- SVIL (supervillin)
- PLA2G2E (phospholipase A2 group IIE)
- SULT1E1 (sulfotransferase family 1E member 1)
- NUTM1 (NUT midline carcinoma family member 1)
- AOPEP (aminopeptidase O (putative))
- ADH7 (alcohol dehydrogenase 7 (class IV), mu or sigma polypeptide)
- PLA2G12B (phospholipase A2 group XIIB)
- APOM (apolipoprotein M)
- NOS2 (nitric oxide synthase 2)
- SMC6 (structural maintenance of chromosomes 6)
- PLSCR5 (phospholipid scramblase family member 5)
- CHST13 (carbohydrate sulfotransferase 13)
- DACH2 (dachshund family transcription factor 2)
- CHSY3 (chondroitin sulfate synthase 3)
- TF (transferrin)
- CHRM2 (cholinergic receptor muscarinic 2)
- CHRDL2 (chordin like 2)
- KCNJ5-AS1 (KCNJ5 antisense RNA 1)
- LMO4 (LIM domain only 4)
- LRRC69 (leucine rich repeat containing 69)
- PTGDR2 (prostaglandin D2 receptor 2)
- FGFR4 (fibroblast growth factor receptor 4)
- NUP93 (nucleoporin 93)
- SERPINF2 (serpin family F member 2)
- PDS5B (PDS5 cohesin associated factor B)
- DHX35 (DEAH-box helicase 35)
- AFP (alpha fetoprotein)
- MFSD2B (MFSD2 lysolipid transporter B, sphingolipid)
- RDH10 (retinol dehydrogenase 10)
- IGDCC3 (immunoglobulin superfamily DCC subclass member 3)
- ETFB (electron transfer flavoprotein subunit beta)
- OTX1 (orthodenticle homeobox 1)
- CDKN3 (cyclin dependent kinase inhibitor 3)
- CTAG2 (cancer/testis antigen 2)
- GALR3 (galanin receptor 3)
- NIPSNAP1 (nipsnap homolog 1)
- CPN1 (carboxypeptidase N subunit 1)
- ASGR1 (asialoglycoprotein receptor 1)
